GO term: phosphoenolpyruvate transmembrane import into Golgi lumen
Species: Nakaseomyces glabratus CBS 138
Database: Gene Ontology annotations
Description: The directed movement of phosphoenolpyruvate into the Golgi lumen across the Golgi membrane.
Identifier: GO:1990536
Parent terms: is a phosphoenolpyruvate transmembrane transport
Aspect: biological process
Evidence codes: IEA electronic annotation

Genes annotated directly (1):
- CAGL0I09746g: acts upstream of or within, IEA
